# adenine/guanine mispair binding

Organism: Arabidopsis thaliana
Source: Gene Ontology annotations
Aspect: molecular function
Evidence codes: IBA biological aspect of ancestor

Binding to a double-stranded DNA region containing an A/G mispair.

Genes annotated directly (1):
- AT4G12740 (HhH-GPD base excision DNA repair family protein): enables, IBA

Identifier: GO:0035485
Synonyms: A/G mispair binding; guanine-adenine mispair binding
Parent terms: is a mismatched DNA binding
